# pi-body

Organism: Mus musculus
Source: Gene Ontology annotations
Aspect: cellular component
Evidence codes: IBA biological aspect of ancestor; IDA direct assay; ISO sequence orthology

A P granule that contains the PIWIL2-TDRD1 module, a set of proteins that act in the primary piRNA pathway. The pi-body corresponds to the cementing material between mitochondria found in gonocytes.

Genes annotated directly (9):
- Ago2 (argonaute RISC catalytic subunit 2): located in, ISO
- Ankrd34c (ankyrin repeat domain 34C): is active in, IBA
- Asz1 (ankyrin repeat, SAM and basic leucine zipper domain containing 1): is active in, IBA | located in, IDA PMID:19730684
- Ddx4 (DEAD box helicase 4): located in, IDA PMID:20011505; IDA PMID:20439430; IDA (part of spermatid) PMID:22792342
- Mov10l1 (Mov10 like RISC complex RNA helicase 1): located in, IDA PMID:23166510
- Piwil2 (piwi-like RNA-mediated gene silencing 2): located in, IDA PMID:19730684; IDA PMID:20011505; IDA PMID:20059948
- Tdrd1 (tudor domain containing 1): located in, IDA PMID:19861488; IDA PMID:20011505; IDA PMID:20059948
- Tdrd5 (tudor domain containing 5): located in, IDA PMID:21383078
- Tdrkh (tudor and KH domain containing protein): located in, IDA PMID:23714778

Identifier: GO:0071546
Synonyms: intermitochondrial cement
Parent terms: is a P granule
